Organism: Macaca mulatta
Source: Gene Ontology annotations
Aspect: biological process
Evidence codes: IEA electronic annotation

Genes annotated directly (1):
- HSPB1 (heat shock protein family B (small) member 1): involved in, IEA

GO term: negative regulation of protein kinase C signaling
Any process that decreases the frequency, rate, or extent of a series of reactions, mediated by the intracellular serine/threonine kinase protein kinase C, which occurs as a result of a single trigger reaction or compound.
Identifier: GO:0090038
Parent terms: is a regulation of protein kinase C signaling; is a negative regulation of intracellular signal transduction
Regulates: negatively regulates protein kinase C signaling
